Organism: Homo sapiens
Source: Alliance of Genome Resources disease annotations
Evidence codes: IAGP association of genotype and phenotype

Associated genes (1):
- F7: implicated, IAGP; IAGP PMID:1634227; IAGP PMID:26083983

Disease: factor VII deficiency
A blood coagulation disease that is characterized by easy bleeding, has symptom epistaxis, bleeding of the gums, menorrhagia, and occasionally hemarthrosis, and has material basis in autosomal recessive inheritance of mutation in the F7 gene, which encodes coagulation factor VII, an important factor in the clotting cascade.
Identifier: DOID:2215
Synonyms: F7 deficiency; factor VII deficiencies; hypoproconvertinemia; stable deficiency
Parent terms: is a autosomal recessive disease; is a hemorrhagic disease; is a Inherited Blood Coagulation Disease; is a Coagulation Protein Disorders
